Relations of Homo sapiens C11orf87 in curated interaction databases, through Pathway Commons

C11orf87 interacts with ARL10 (BioGRID) [PMID 33961781]; ATP7A (BioGRID) [PMID 33961781]; CCDC51 (BioGRID) [PMID 33961781]; CCN3 (IntAct/BioGRID) [PMID 32296183]; CYSRT1 (IntAct/BioGRID) [PMID 32296183]; DYM (BioGRID) [PMID 33961781]; ECSIT (BioGRID) [PMID 33961781]; EIF2D (BioGRID) [PMID 33961781]; FIRRM (BioGRID) [PMID 33961781]; GPRC5B (BioGRID) [PMID 33961781]; GSK3A (BioGRID) [PMID 33961781]; HBS1L (BioGRID) [PMID 33961781]; HEATR3 (BioGRID) [PMID 33961781]; IPO11 (BioGRID) [PMID 33961781]; IPO9 (BioGRID) [PMID 33961781]; KLRG2 (BioGRID) [PMID 33961781]; KRT34 (IntAct/BioGRID) [PMID 32296183]; KRT40 (IntAct/BioGRID) [PMID 25416956]; KRT83 (IntAct/BioGRID) [PMID 32296183]; KRTAP1-1 (IntAct/BioGRID) [PMID 32296183]; KRTAP10-5 (IntAct/BioGRID) [PMID 25416956]; KRTAP10-8 (IntAct/BioGRID) [PMID 25416956, 32296183]; KRTAP10-9 (IntAct/BioGRID) [PMID 25416956]; KRTAP12-3 (IntAct/BioGRID) [PMID 32296183]; KRTAP19-1 (IntAct/BioGRID) [PMID 32296183].
C11orf87 interacts with KRTAP2-3 (BioGRID) [PMID 32296183]; KRTAP2-4 (IntAct/BioGRID) [PMID 32296183]; KRTAP5-9 (IntAct/BioGRID) [PMID 25416956]; KRTAP6-3 (BioGRID) [PMID 32296183]; LGALS1 (BioGRID) [PMID 33961781]; LGALS3 (BioGRID) [PMID 33961781]; LMBR1 (BioGRID) [PMID 33961781]; NDUFB3 (BioGRID) [PMID 33961781]; NEK1 (BioGRID) [PMID 33961781]; NFRKB (BioGRID) [PMID 33961781]; NOP9 (BioGRID) [PMID 33961781]; NOTCH2NLA (IntAct/BioGRID) [PMID 25416956]; RBPMS (IntAct/BioGRID) [PMID 25416956, 32296183]; RPTOR (BioGRID) [PMID 33961781]; RTN2 (BioGRID) [PMID 33961781]; SAAL1 (BioGRID) [PMID 33961781]; SLC15A2 (IntAct/BioGRID) [PMID 32296183]; SLC19A2 (BioGRID) [PMID 33961781]; SLC39A11 (BioGRID) [PMID 33961781]; SLC7A2 (BioGRID) [PMID 33961781]; SRPK1 (IntAct/BioGRID) [PMID 23602568]; THADA (BioGRID) [PMID 33961781]; TM9SF4 (BioGRID) [PMID 33961781]; TNPO3 (BioGRID) [PMID 33961781]; TNS2 (IntAct/BioGRID) [PMID 25416956].
C11orf87 interacts with TRIP6 (IntAct/BioGRID) [PMID 32296183]; TTYH2 (BioGRID) [PMID 33961781]; UBR3 (BioGRID) [PMID 33961781]; VEZT (BioGRID) [PMID 33961781]; WWOX (IntAct/BioGRID) [PMID 32296183]; XPO4 (BioGRID) [PMID 33961781].